Organism: Drosophila melanogaster
Source: FlyBase phenotype annotations (phenotypic class, or the anatomical structure affected)

Genes whose perturbation gives this phenotype (2):
- acj6 (abnormal chemosensory jump 6): acj6<1> PMID:8168375
- dpp (decapentaplegic): dpp<hr92> PMID:1618145; dpp<hr4> PMID:1618145

Further genes annotated to more specific terms (7):
- ato (atonal)
- br (broad)
- l(1)2Ae (lethal (1) 2Ae)
- lz (lozenge)
- mir-279 (mir-279 stem loop)
- Osi23 (Osiris 23)
- vvl (ventral veins lacking)

Phenotype: maxillary palp sense organ
Any sense organ (FBbt:00005155) that is part of some maxillary palp (FBbt:00004546).
Identifier: FBbt:00004158
Parent terms: is a adult sense organ; part of maxillary palp
Child terms with annotated genes: maxillary palp basiconic sensillum (5); maxillary palp bristle (3); maxillary palp bristle (3)
